Organism: Homo sapiens
Source: Harmonizome dataset GeneSigDB Published Gene Signatures
Set type: PubMedID
Association: gene-PubMedID associations by PubMedID of publication reporting gene signature
Measurement: association by data aggregation

Genes (18):
- SLC26A6 (solute carrier family 26 member 6)
- TGFBR2 (transforming growth factor beta receptor 2)
- GBE1 (1,4-alpha-glucan branching enzyme 1)
- PLOD2 (procollagen-lysine,2-oxoglutarate 5-dioxygenase 2)
- XYLB (xylulokinase)
- CLDN1 (claudin 1)
- CELSR3 (cadherin EGF LAG seven-pass G-type receptor 3)
- RFC4 (replication factor C subunit 4)
- TAFAZZIN (tafazzin, phospholipid-lysophospholipid transacylase)
- PLCD1 (phospholipase C delta 1)
- ECT2 (epithelial cell transforming 2)
- PROS1 (protein S)
- PFKFB4 (6-phosphofructo-2-kinase/fructose-2,6-biphosphatase 4)
- NR1D2 (nuclear receptor subfamily 1 group D member 2)
- MCM2 (minichromosome maintenance complex component 2)
- MYLK (myosin light chain kinase)
- STAB1 (stabilin 1)
- SLC6A6 (solute carrier family 6 member 6)

Gene list: 15466185-Table5
Study: PMID:15466185
Link: http://genesigdb.org/genesigdb/signaturedetail.jsp?signatureId=15466185-Table5
